Organism: Saccharomyces cerevisiae S288C
Source: Saccharomyces Genome Database phenotype annotations

Genes whose perturbation gives this phenotype (1):
- ADE12 (adenylosuccinate synthase): null, classical genetics, 42-fold increase in the levels of 1-Methylinosine, the methylated derivative of inosine, in the null PMID:40331943

Phenotype: chemical compound accumulation: increased (1-methylinosine)
Parent terms: is a chemical compound accumulation: increased
